Gene list: ZNF512B human tf ARCHS4 coexpression
Species: Homo sapiens
Database: Enrichr library ARCHS4 TFs Coexp
Set type: genes whose expression correlates most with the named gene across public RNA-seq samples
Resource: http://amp.pharm.mssm.edu/archs4

Genes (299):
ABL1, ACAP3, ACIN1, ADIPOR2, AGPAT3, AKAP8L, AKT1, AKT1S1, AKT2, AL589743.1, AMH, ANAPC2, ANKRD52, AP3D1, APH1A, ARFGAP1, ARHGDIA, ASXL1, ATAD3A, ATN1, ATP13A1, ATXN2L, ATXN7L3, AXIN1, B4GALNT4,
BAG6, BCAM, BCAR1, BCL9L, BLTP2, BOP1, BTBD2, CABIN1, CAPN15, CARM1, CCAR2, CCDC85C, CDC42BPB, CDK16, CENPB, CEP170B, CERS2, CHD3, CHERP, CHPF, CHTF18, CIC, CIZ1, CLASRP, CLK2,
CLPTM1, CLUH, CNOT12, CNOT3, COL18A1, CPSF1, CPSF7, CUL7, DAZAP1, DDX11, DDX39B, DDX42, DDX54, DHX38, DIDO1, DLST, DOCK6, DOT1L, DUS1L, DUSP9, DVL1, DVL3, EDC4, EEF2, EIF3B,
EIF3C, EIF4G1, EME2, EPHB4, ERF, EXOC7, FAM168B, FAM234A, FANCA, FASN, FBRS, FBRSL1, FBXL19, FBXO31, FGFRL1, FKBP10, FOXK2, FUS, FZR1, GALNT2, GANAB, GBF1, GCN1, GIGYF1, GJD3,
GNB2, GTF3C1, HCFC1, HDGF, HDLBP, HIRA, HMGXB3, HNRNPL, HNRNPUL1, HNRNPUL2-BSCL2, HUWE1, ILF3, INCENP, INF2, INO80E, INPPL1, INTS1, IPO4, IRAK1, IRF2BP1, KAT2A, KDM5C, KHSRP, KIFC2, KLC2,
KLHL17, KMT2B, KMT2D, LAMA5, LARP1, LDB1, LENG8, LMNB2, LRFN4, LRP3, LRP5, LRRC45, LSM14B, LTBP3, LZTS2, MAML1, MAN1B1, MAN2C1, MAPK8IP3, MAU2, MAZ, MBD3, MCM3AP, MDC1, MEGF8,
MEN1, MGAT4B, MINK1, MOGS, MPRIP, MROH6, MST1P2, MTA2, MTSS2, MYBBP1A, NACC1, NCOR2, NDOR1, NDST1, NELFB, NEURL4, NFE2L1, NOMO1, NOMO2, NOP9, NUMA1, OBSL1, P4HB, PBX2, PCNX3,
PCYT2, PES1, PFKL, PIEZO1, PIK3R2, PKD1P1, PKD1P6, PKN1, PLCG1, PLXNA1, PLXNB2, POLRMT, POM121, POM121C, PPP6R1, PPP6R2, PRKCSH, PRPF19, PRPF8, PRR12, PRRC2A, PRRC2B, PSMD3, PTBP1, PTPA,
PTPN23, RAB11FIP3, RABL6, RAD23B, RAI1, RAVER1, RECQL4, REPIN1, REXO1, RHOT2, RNF187, RNF40, RP11-1212A22.1, RP11-250H24.2, RP11-5A19.5, RP11-958N24.1, RPSAP41, RPTOR, RRBP1, RTEL1-TNFRSF6B, RUSF1, SACK1H, SBF1, SCAF1, SCRIB,
SCYL1, SDF4, SEC16A, SEC61A1, SENP3, SEPTIN9, SETD1A, SF1, SF3A2, SGSM2, SH2B1, SH3GLB2, SIN3B, SKI, SLC25A10, SLC2A4RG, SLC39A7, SLC4A2, SMARCD1, SMARCD2, SMG5, SMPD4, SNAPC4, SND1, SNRNP200,
SNRNP70, SPINDOC, SRCAP, SREBF1, SREBF2, SRRM2, SRRT, STK11, STK25, STRN4, SUPT5H, SUPT6H, SYMPK, SZRD1, TAF15, TAF1C, TAOK2, TBC1D9B, TELO2, THOP1, TM9SF4, TMEM259, TMEM63B, TMEM94, TNPO2,
TNRC18, TRAF7, TRAP1, TRIM28, TRRAP, TSC2, U2AF2, UBA1, UBTF, ULK1, UPF1, USP19, USP5, VARS1, WDR6, WIZ, ZBTB12, ZC3H7B, ZDHHC8, ZMIZ2, ZNF282, ZNF598, ZNF768, ZNF777
